ZNF507 (zinc finger protein 507)
Homo sapiens, ChEA3 tissue library, breast

Content: genes co-expressed with the factor in samples of this tissue

Co-expressed genes (300):
RBM12B ALMS1 MGA USP34 NR2C2 CEP192 PRR14L CREB1 ICE1 CLOCK ELK4 BIRC6 CEP350 ERCC6L2 LATS1 SMG1 ASXL2 BCLAF1 ANKRD27 ASH1L ZBED6 PHF3 MIB1 SCAF8 DICER1
HELZ ATR NSD1 RLIM ZNF460 ZZZ3 PIKFYVE HNRNPU MAP3K2 MKLN1 RIF1 ZBTB24 INO80D RNF169 AKAP11 RBM12 STAG1 ZNF510 PTAR1 STRN ZNF146 ZC3H11A PTBP3 PHC3 UBN2
RANBP2 RBAK VPS13A NAA25 ZNF451 WDFY3 MSH6 LTN1 XPO4 GTF3C4 SP3 WAPL OTUD4 NAPEPLD NHLRC2 TRIP12 FUBP1 SETX PDS5A DDX6 NUP153 ZMYM1 TOPBP1 KLHL11 TAOK1
USP24 ZMYM4 CNOT1 PUM2 MCM9 SP1 QSER1 PIK3C2A TAS2R3 TICRR ATAD2B ANAPC1 TAF1 ATG2B SLF2 SOCS4 APC SMC5 XPO1 ZNF280C REV1 CBX5 FANCM MATR3 SMCHD1
DNAJC13 ZNF260 ATF7IP USP37 BRCA2 EXOC8 ZFR ZNF398 HELLS TJP1 OTULIN USF3 MED13 PANK3 STX17 ZFX ZNF644 ZNF518A MTX3 MKI67 DYRK2 NUP160 AC092881.1 DPP8 G3BP1
DMXL1 HIVEP1 HECTD1 RC3H2 MAP4K3 ZBTB21 SIX4 FANCC THADA SOS1 CCNT2 UBR3 VCPIP1 AGO2 KMT2A SIN3A XRN1 ARL5B ATXN7 SBNO1 CCP110 NIN DNA2 SPIN1 AHCTF1
CHML ZBTB37 LRP6 FNIP1 SMG1P1 GEN1 HAPSTR1 CPSF6 EPS15 TULP4 PTPN4 RNMT TASOR2 NUP205 AQR NFAT5 ZBTB41 ZFP62 PAPOLA ZKSCAN8 TASOR CPAP LARP4 NF1 ZNF148
DGKH RICTOR EML4 BTBD7 GTF2A1 DMXL2 PTPDC1 BRWD1 LRRC58 LARP4B DDI2 USP9X ZNF407 BTAF1 GSK3B NCBP1 RBL1 NIPBL PDS5B STAM2 LRPPRC MDN1 ZNF484 ARID2 ZMYM2
PRKDC CHD8 ZBTB33 ADNP SPICE1 SYNCRIP KDM3B TPR MPHOSPH9 FRYL GAPVD1 NOTCH2NLA CTDSPL2 BMS1P2 FAM199X HEATR1 RBM33 PSMD10P1 PTCD3 GTF3C3 ASPM RALGAPA1 RAPH1 STIL CKAP5
ANKIB1 DENND11 ZNF318 INVS SF3B1 KPNA4 AFF4 MSH2 ZNF33A ZBTB35 DYRK1A FIGNL1 PURB YLPM1 NUP50 MED23 DDX18 IREB2 TOP2B ZNF254 UBE4A GMCL1 NFXL1 PAXBP1 DCUN1D4
SPAST FOXJ3 ABI2 HERC1 CCNT1 ECPAS PARG PDIK1L RO60 RAD18 SUPT16H UBA2 SCAF11 ZNF286A ZKSCAN2 DENND4C VEZF1 YES1 VPS13B VPS13D SMG1P3 TRRAP HAUS6 ZNF695 WDR43
DNAJB14 PAXIP1 HUWE1 ZNF322 ETAA1 BLTP1 WDR33 MIER3 CEP97 POLA1 U2SURP RANBP17 CUL3 ERBIN OXR1 SMARCC1 ZC3H14 XPO5 SYNE2 TAF2 POLQ CAND1 ZBTB6 PALS1 TMED8
